Paracidovorax citrulli AAC00-1: curated Gene Ontology annotations
Source: UniProt-GOA
Evidence codes: ISS sequence or structural similarity

L-tryptophan catabolic process (biological process, GO:0006569)
- kynB (Kynurenine formamidase): involved in, ISS

glycerol metabolic process (biological process, GO:0006071)
- glpK (Glycerol kinase): involved in, ISS

arylformamidase activity (molecular function, GO:0004061)
- kynB: enables, ISS

glycerol kinase activity (molecular function, GO:0004370)
- glpK: enables, ISS

transaldolase activity (molecular function, GO:0004801)
- tal (Transaldolase): enables, ISS
